Set: PMC9528698-NIHMS1835045-supplement-Supp Table 48.Xlsx-Control TTN-Gene TTN
Species: Homo sapiens
Database: Enrichr library Rummagene kinases
Study: PMC9528698
Set type: gene sets mined from supplementary tables of open-access papers
Resource: https://rummagene.com/

Genes (12):
DCC, C7, SLC38A2, SPARCL1, FN1, CFD, RASSF8, CCL2, APOD, PLA2G2A, SERPINE1, RTN4RL1
